# Germinal_center

Organism: Homo sapiens
Source: Enrichr library Jensen TISSUES
Set type: genes or proteins expressed in a tissue or cell type
Resource: http://tissues.jensenlab.org/

Genes (15):
MCM3AP, BACH2, FCRL1, GCSAM, FCRL4, NUGGC, FCRLA, RGS18, MAP4K2, POU2AF1, MYBL1, RGS13, GNA13, SERPINA9, RC3H1
